# Stromal cells, Embryos

Organism: Mus musculus
Source: singleCellBase
Tissue: Embryos

Markers, PMID 31513564 (5):
Cxcl14, Serping1, Ptn, Des, A2m

Subtypes: Decidual stromal cells
Papers: Adult bone marrow progenitors become decidual cells and contribute to embryo implantation and pregnancy
